# PCSK4

Organism: Homo sapiens
Source: Harmonizome dataset Pathway Commons Protein-Protein Interactions
Set type: interacting protein
Association: protein-protein associations from low-throughput or high-throughput protein-protein interaction data
Measurement: association by data aggregation

proprotein convertase subtilisin/kexin type 4. This gene encodes a member of the subtilisin-like proprotein convertase family, which includes proteases that process protein and peptide precursors trafficking through regulated or constitutive branches of the secretory pathway. The encoded protein undergoes an initial autocatalytic processing event in the ER to generate a heterodimer which exits the ER and sorts to subcellular compartments where a second autocatalytic even takes place and the catalytic activity is acquired. This gene encodes one of the seven basic amino acid-specific members which cleave their substrates at single or paired basic residues. The protease is expressed only in the testis, placenta, and ovary. It plays a critical role in fertilization, fetoplacental growth, and embryonic development and processes multiple prohormones including pro-pituitary adenylate cyclase-activating protein and pro-insulin-like growth factor II. [provided by RefSeq, Jan 2014] (NCBI Entrez Gene Database, 54760)

Genes (2):
- NRF1 (nuclear respiratory factor 1)
- IGF2 (insulin like growth factor 2)

Link: http://www.ncbi.nlm.nih.gov/gene/54760
